fructose transmembrane transporter activity
Candida albicans SC5314, Gene Ontology annotations

Enables the transfer of fructose from one side of a membrane to the other. Fructose exists in a open chain form or as a ring compound. D-fructose is the sweetest of the sugars and is found free in a large number of fruits and honey.

Identifier: GO:0005353
Synonyms: fructose permease activity; fructose porter activity
Parent terms: is a hexose transmembrane transporter activity
Aspect: molecular function
Evidence codes: IDA direct assay

Genes annotated directly (1):
- HGT12 (Hgt12p): enables, IDA PMID:17573928
